Enterobacter cloacae: curated Gene Ontology annotations
Source: UniProt-GOA
Evidence codes: IPI physical interaction; ISS sequence or structural similarity

cytoplasm (cellular component, GO:0005737)
- phoU (Phosphate-specific transport system accessory protein PhoU): located in, ISS
- ampD (1,6-anhydro-N-acetylmuramyl-L-alanine amidase AmpD): located in, ISS

periplasmic space (cellular component, GO:0042597)
- merP (Mercuric transport protein periplasmic component): located in, ISS

negative regulation of gene expression (biological process, GO:0010629)
- phoU: involved in, ISS

negative regulation of phosphate metabolic process (biological process, GO:0045936)
- phoU: involved in, ISS

negative regulation of phosphate transmembrane transport (biological process, GO:2000186)
- phoU: involved in, ISS

ITPase activity (molecular function, GO:0103023)
- P39431 (Inosine/xanthosine triphosphatase): enables, ISS

N-acetylmuramoyl-L-alanine amidase activity (molecular function, GO:0008745)
- ampD: enables, ISS

protein binding (molecular function, GO:0005515)
- lptF (Lipopolysaccharide export system permease protein LptF): enables, IPI with UniProtKB:A0ABD0BMH4 PMID:30894747

protein homodimerization activity (molecular function, GO:0042803)
- phoU: enables, ISS

ribonucleoside triphosphate phosphatase activity (molecular function, GO:0017111)
- P39431: enables, ISS
